Organism: Homo sapiens
Source: PTMsigDB
Category: kinase substrate sites from in vitro kinase-to-phosphosite screens

Substrates and sites (29):
- AFAP1 (actin filament associated protein 1): S668
- CALU (calumenin): T65
- CCND1 (cyclin D1): S41
- FAM120A (family with sequence similarity 120 member A): T945
- FLAD1 (flavin adenine dinucleotide synthetase 1): S466
- GATAD2A (GATA zinc finger domain containing 2A): S114
- GIGYF2 (GRB10 interacting GYF protein 2): S236
- HEXIM2 (HEXIM P-TEFb complex subunit 2): S69; S71
- HNRNPL (heterogeneous nuclear ribonucleoprotein L): S101
- JPT2 (Jupiter microtubule associated homolog 2): S97
- KHDRBS1 (KH RNA binding domain containing, signal transduction associated 1): S29
- KLC4 (kinesin light chain 4): S382
- LARP1 (La ribonucleoprotein 1, translational regulator): S550
- LMNB1 (lamin B1): S23
- LMO7 (LIM domain 7): S345
- MCM3 (minichromosome maintenance complex component 3): T722
- NCOR2 (nuclear receptor corepressor 2): S54
- NOP2 (NOP2 nucleolar protein): S782
- OSBP (oxysterol binding protein): S193
- PPP1R35 (protein phosphatase 1 regulatory subunit 35): S47; S52
- RBMX (RNA binding motif protein X-linked): S195
- SIPA1L3 (signal induced proliferation associated 1 like 3): S158
- SRRM2 (serine/arginine repetitive matrix 2): S2694
- SRSF9 (serine and arginine rich splicing factor 9): S211; S216
- SUPT5H (SPT5 homolog, DSIF elongation factor subunit): T802
- TSSC4 (tumor suppressing subtransferable candidate 4): S82
- UBE4B (ubiquitination factor E4B): T27
- WDR44 (WD repeat domain 44): T94
- WNK1 (WNK lysine deficient protein kinase 1): S1014

Kinase: CDK4-CCND1
